GO term: positive regulation of asperthecin biosynthetic process
Species: Aspergillus nidulans FGSC A4
Database: Gene Ontology annotations
Description: Any process that activates or increases the frequency, rate or extent of asperthecin biosynthetic process.
Identifier: GO:1900381
Synonyms: activation of asperthecin biosynthesis; activation of asperthecin formation; activation of asperthecin synthesis; positive regulation of asperthecin biosynthesis; positive regulation of asperthecin formation; positive regulation of asperthecin synthesis
Parent terms: is a positive regulation of small molecule metabolic process; is a positive regulation of secondary metabolite biosynthetic process; is a regulation of asperthecin biosynthetic process
Regulates: positively regulates asperthecin biosynthetic process
Aspect: biological process
Evidence codes: IGI genetic interaction; IMP mutant phenotype

Genes annotated directly (2):
- aflR: acts upstream of or within, IGI with AspGD:ASPL0000075795 PMID:22283524
- rsmA (protein rsmA): acts upstream of or within, IMP PMID:22283524; IMP PMID:23154967
